GO term: positive regulation of miRNA transcription
Species: Rattus norvegicus
Database: Gene Ontology annotations
Description: Any process that activates or increases the frequency, rate or extent of microRNA (miRNA) gene transcription.
Identifier: GO:1902895
Synonyms: positive regulation of microRNA gene transcription; positive regulation of pri-miRNA gene transcription; positive regulation of pri-miRNA transcription by RNA polymerase II; positive regulation of pri-miRNA transcription from RNA polymerase II promoter; positive regulation of primary miRNA gene transcription; up regulation of pri-miRNA transcription from RNA polymerase II promoter
Parent terms: is a positive regulation of DNA-templated transcription; is a regulation of miRNA transcription; is a positive regulation of miRNA metabolic process
Regulates: positively regulates miRNA transcription
Aspect: biological process
Evidence codes: IBA biological aspect of ancestor; IDA direct assay; IEA electronic annotation; IMP mutant phenotype; ISO sequence orthology

Genes annotated directly (14):
- Ptger3 (prostaglandin E receptor 3): acts upstream of or within, ISO
- Gata2 (GATA binding protein 2): involved in, IBA; IEA; ISO
- Rela (RELA proto-oncogene, NF-kB subunit): involved in, IMP (occurs in fibroblast of cardiac tissue; has input RNAcentral:URS0000013967_10116) PMID:20546595; IMP (has input RNAcentral:URS000075B0A5_10116; occurs in smooth muscle cell of the pulmonary artery) PMID:28484848; IMP (has input RNAcentral:URS000075E954_10116; occurs in smooth muscle cell of the pulmonary artery) PMID:28484848; ISO
- Apln (apelin): involved in, IEA
- Nr2f1 (nuclear receptor subfamily 2, group F, member 1): acts upstream of or within, ISO
- Tgfbr1 (transforming growth factor, beta receptor 1): involved in, IMP (has input RNAcentral:URS0000013967_10116; occurs in epithelial cell; occurs in nephron tubule epithelium; has input RNAcentral:URS000075DCD6_10116; occurs in epithelial cell) PMID:21704009
- Ctcf (CCCTC-binding factor): involved in, IMP (has input RNAcentral:URS000075B810_10116; occurs in embryo; occurs in cardioblast) PMID:27124358; IMP (has input RNAcentral:URS000075CDF6_10116; occurs in embryo; occurs in cardioblast) PMID:27124358
- Jun (Jun proto-oncogene, AP-1 transcription factor subunit): involved in, IDA PMID:18384814; ISO
- Smad3 (SMAD family member 3): acts upstream of, ISO | involved in, IEA; ISO
- Agt (angiotensinogen): acts upstream of, ISO
- Nr1h2 (nuclear receptor subfamily 1, group H, member 2): acts upstream of, ISO
- Tnf (tumor necrosis factor): acts upstream of, ISO
- Tp53 (tumor protein p53): acts upstream of or within, ISO | involved in, ISO
- Fos (Fos proto-oncogene, AP-1 transcription factor subunit): involved in, IDA PMID:18384814; IEA; ISO

Genes annotated directly: involved in, ISO (28):
Bmp4 Smad1 Smarca4 Ets1 Egr1 Nr3c1 Mrtfa Gata3 Tgfb1 Fosl1 Pax6 Pparg Pdgfb Ar Prl Myc Egfr Mrtfb Srebf2 Notch3 Tgfb2 Il6 Wt1 Myocd Bmp2
Hif1a Ngfr Notch2

Genes annotated directly: involved in, IEA; ISO (16):
Atoh8, Bmpr1a, Foxo3, Gata4, Gnl3, Il10, Klf4, Myb, Smad4, Smad6, Spi1, Srebf1, Srf, Stat3, Tead1, Tert
